Organism: Homo sapiens
Source: DSigDB
Evidence: kinase inhibitor profiling, Roche panel

Targets (4):
- RET (ret proto-oncogene): Ki 10.0 nM
- PTK6 (protein tyrosine kinase 6): Ki 7.94328 nM
- BLK (BLK proto-oncogene, Src family tyrosine kinase): Ki 10.0 nM
- FRK (fyn related Src family tyrosine kinase): Ki 3.16228 nM

Compound: 172889-26-8
